Organism: Homo sapiens
Source: Enrichr library Rare Diseases AutoRIF ARCHS4 Predictions
Set type: genes associated with a disease
Resource: https://amp.pharm.mssm.edu/geneshot/

Genes (200):
A1CF, A2M, ABCD1, ABHD12, ACP2, ACP5, ACSM5, ADAP2, AGT, AGXT, ALB, ALDH4A1, AMBP, ANG, AOX1, APOA5, APOC1, APOC2, APOC4-APOC2, APOE, APOH, ARHGEF10L, ASAH1, ASGR1, ASGR2,
C1QA, C1QC, C2, C3, C3AR1, C4A, C4B, C4BPA, C8A, C8B, CAPG, CCR1, CCR5, CD14, CD163, CD302, CD4, CD63, CD68, CD84, CEBPB, CFB, CFI, CMKLR1, CPB2,
CREG1, CRYL1, CSF1R, CST3, CTSA, CTSB, CTSD, CTSH, CTSL, CTSZ, CXCL16, CYBB, CYP27A1, EMILIN2, EPHX1, F11, F2, F5, F7, FAM20C, FBP1, FCER1G, FCGRT, FGA, FGB,
FGL1, FLVCR2, FMO5, FOLR2, FPR3, FTCD, FTH1, FTL, FUCA1, GAA, GBA1, GJB1, GM2A, GNS, GPNMB, GRINA, GRN, H6PD, HEXA, HEXB, HGD, HMOX1, HNF4A, HNMT, HP,
HPN, HPR, HPX, HSD3B7, ICAM1, IFI30, IFNGR2, IL13RA1, ITIH1, ITIH2, ITIH3, ITIH4, KCNQ1, LAMP1, LGMN, LHFPL2, LILRB4, LILRB5, MAFB, MAN2B1, MAT1A, MBL2, MERTK, MFSD1, MGAT1,
MLXIPL, MMP19, MMP9, MS4A4A, MS4A7, MSR1, MST1, NAGLU, NINJ1, NPC2, NPL, NR1H3, NUCB1, ORM1, ORM2, OSGIN1, PAH, PILRA, PKD2L1, PLA2G7, PLAUR, PLD3, PLEKHO2, PLG, POR,
PROC, PRODH2, PSAP, RAB20, RAB7B, RASSF4, RNASE1, RP11-295K3.1, SCPEP1, SDS, SELENOP, SERPINA1, SERPINA5, SERPINA7, SERPIND1, SERPINF2, SIGLEC1, SIGLEC9, SIRPA, SLAMF8, SLC15A3, SLC37A2, SLC49A3, SLC7A7, SLC8B1,
SLCO2B1, SNTB1, SPHK1, SQOR, SQSTM1, STAB1, TF, TGOLN2, TMBIM1, TMEM127, TMEM176A, TMEM176B, TMEM37, TMEM51, TMT1A, TNFSF13, TNS3, TOM1, TPCN1, TPP1, TREM2, TYROBP, UGT2B10, VSIG4, VTN

Gene list: Infantile sialic acid storage disorder
